Gene list: TEAD3
Species: Homo sapiens
Database: Harmonizome dataset Pathway Commons Protein-Protein Interactions
Description: TEA domain family member 3. This gene product is a member of the transcriptional enhancer factor (TEF) family of transcription factors, which contain the TEA/ATTS DNA-binding domain. It is predominantly expressed in the placenta and is involved in the transactivation of the chorionic somatomammotropin-B gene enhancer. Translation of this protein is initiated at a non-AUG (AUA) start codon. [provided by RefSeq, Jul 2008] (NCBI Entrez Gene Database, 7005)
Link: http://www.ncbi.nlm.nih.gov/gene/7005
Set type: interacting protein
Association: protein-protein associations from low-throughput or high-throughput protein-protein interaction data
Measurement: association by data aggregation

Genes (52):
E2F3 HNF4A AMOTL1 MYH7 HSPA4L CTBP2 NF2 LATS1 RASSF8 RAPGEF2 UBC HSPH1 TNIK E2F1 TEAD1 BCL9L KIFC2 DPF2 YAP1 PDHA1 MPDZ ARID1B RAPGEF6 LIN7C WBP2
ERP44 SMARCD1 GTPBP8 YWHAH AP4S1 CPVL ARID1A PTPN14 VGLL1 YWHAB PPP1CA YWHAQ PATJ SUMO2 AMOTL2 YWHAE TP53BP2 PHB2 AMOT WWTR1 HYOU1 MCMBP STUB1 YWHAG HSPA4
FASN PALS1
